establishment of skin barrier
Mus musculus, Gene Ontology annotations

Establishment of the epithelial barrier, the functional barrier in the skin that limits its permeability.

Identifier: GO:0061436
Parent terms: is a skin epidermis development
Aspect: biological process
Evidence codes: IBA biological aspect of ancestor; IDA direct assay; IEA electronic annotation; IGI genetic interaction; IMP mutant phenotype; ISO sequence orthology; ISS sequence or structural similarity

Genes annotated directly (45):
- Casp14 (caspase 14): acts upstream of or within, IMP PMID:17515931
- Stard7 (StAR related lipid transfer domain containing 7): acts upstream of or within, IMP (occurs in lung) PMID:25980009
- Il18 (interleukin 18): involved in, IMP PMID:26638073
- Zfp750 (zinc finger protein 750): acts upstream of or within, IMP PMID:37115925
- Gak (cyclin G associated kinase): acts upstream of or within, IMP PMID:18434600
- Sfn (stratifin): involved in, IMP PMID:24075906
- Cldn1 (claudin 1): involved in, IMP PMID:11889141; IEA; ISO
- Alox12 (arachidonate 12-lipoxygenase): involved in, IMP PMID:10383730
- Ncor1 (nuclear receptor co-repressor 1): involved in, IGI with Ncor2 PMID:32467224; IEA
- Fa2h (fatty acid 2-hydroxylase): involved in, ISS; IEA; ISO
- Dsg1b (desmoglein 1 beta): involved in, IMP PMID:30660666; IEA
- Gba1 (glucosylceramidase beta 1): involved in, ISO; IEA
- Kprp (keratinocyte expressed, proline-rich): acts upstream of or within, IMP PMID:30905808
- Srf (serum response factor): acts upstream of or within, IMP PMID:20047077
- Grhl1 (grainyhead like transcription factor 1): acts upstream of or within, IMP PMID:24586629
- Flg2 (filaggrin family member 2): involved in, IBA
- Lsr (lipolysis stimulated lipoprotein receptor): involved in, IDA (occurs in breast epithelium) PMID:21245199
- Krt16 (keratin 16): involved in, IMP PMID:24218583
- Grhl3 (grainyhead like transcription factor 3): involved in, IMP PMID:25347468
- Tmem79 (transmembrane protein 79): acts upstream of or within, IMP PMID:24084074 | involved in, IMP PMID:24060273
- Ugcg (UDP-glucose ceramide glucosyltransferase): involved in, IMP PMID:17145749
- Dsg1a (desmoglein 1 alpha): involved in, IMP PMID:30660666; IEA
- Cysrt1 (cysteine rich tail 1): involved in, ISS; IEA; ISO
- Elovl1 (ELOVL fatty acid elongase 1): involved in, IMP PMID:23689133
- Pnpla1 (patatin-like phospholipase domain containing 1): involved in, IMP PMID:27751867; IMP PMID:28248300
- Flg (filaggrin): acts upstream of or within, IMP PMID:22366455
- Kdf1 (keratinocyte differentiation factor 1): involved in, IMP PMID:24075906
- Krt1 (keratin 1): acts upstream of or within, IMP PMID:23132931
- Aloxe3 (arachidonate lipoxygenase 3): acts upstream of or within, IMP PMID:22832496 | involved in, IMP PMID:22832496
- Ncor2 (nuclear receptor co-repressor 2): involved in, IGI with Ncor1 PMID:32467224; IEA
- Abca12 (ATP-binding cassette, sub-family A member 12): acts upstream of or within, IMP PMID:18632686; IMP PMID:18802465; IMP PMID:18957418 | involved in, IMP PMID:20489143; IMP PMID:27551807
- Nfkbiz (nuclear factor of kappa light polypeptide gene enhancer in B cells inhibitor, zeta): involved in, IMP PMID:28740238
- Dmkn (dermokine): acts upstream of or within, IMP PMID:31669414
- Trp63 (transformation related protein 63): involved in, IMP PMID:24075906
- Tmprss13 (transmembrane protease, serine 13): acts upstream of or within, IMP (occurs in epidermis cornified layer) PMID:24832573
- Alox12b (arachidonate 12-lipoxygenase, 12R type): involved in, IMP PMID:17403930; IMP PMID:21558561
- Hdac3 (histone deacetylase 3): involved in, IMP (occurs in embryo) PMID:32467224
- Hrnr (hornerin): involved in, IBA
- Dsg1c (desmoglein 1 gamma): involved in, IMP PMID:30660666
- Cdh1 (cadherin 1): acts upstream of or within, IMP PMID:15775979
- Cyp26b1 (cytochrome P450, family 26, subfamily b, polypeptide 1): acts upstream of or within, IMP PMID:22366455
- Plec (plectin): involved in, IMP (part of skin development) PMID:17606998
- Klf4 (Kruppel-like transcription factor 4 (gut)): involved in, IMP PMID:32467224
- Tmprss11f (transmembrane protease, serine 11f): acts upstream of or within, IMP PMID:28338078; IMP PMID:31501243
- Dsc1 (desmocollin 1): involved in, IMP PMID:11714727

Genes annotated directly: involved in, ISO (4):
Cldn13 Cldn4 Met Stmn1
